Gene set: lateropallial prepiriform area
Species: Mus musculus
Database: Enrichr library Allen Brain Atlas
Set type: genes expressed above or below the brain average in a brain structure
Resource: http://www.brain-map.org/

Up-regulated or higher (301):
P2rx1, Adrb1, Rcvrn, Pnrc1, Cytip, Stx11, ZNF777, Fbxo45, Podnl1, Psmc3, Mxd4, Slc17a4, KIAA0101, Tmem40, Ap3s1, Dkk2, Ptpn6, Pik3r5, Zfp366, P4ha3, Muc20, Eipr1, UGT2B10, Acer1, Afg1l,
Sh3gl3, Bmp3, Epha3, Slc39a11, Xkr7, Itga11, Fsd2, Plk4, Ppp1ca, Kctd11, Pcsk9, Dolpp1, Fras1, Adam10, Xirp2, Lonrf3, Tfdp1, Lrrn4cl, Drd1, ZNF595, Krt20, Npepl1, Pid1, Fyb2, Tlx2,
Dedd, Apob, Fbf1, Mgat2, Runx3, Hs3st1, Plxnd1, Cyld, Pold4, Rrad, Cckbr, Mmadhc, SLC22A24, Sdk1, Cables1, Hint2, Slitrk5, Akirin1, Myh3, Slc68a1, Espnl, Coch, Crk, Actr2, Cav2,
Rgs14, Gnat3, Cwh43, Slc22a1, Entpd5, Wrap53, Ebna1bp2, Slpi, Disc1, Matn3, Ppm1g, Twist2, Ecd, Pnlip, Ptn, Pik3ap1, Ift56, Slc35a5, Pcif1, Cry2, Cdhr1, Lrfn4, Alkbh8, Apom, Hip1,
Itga2b, Rnf130, Clk2, Galk2, Gnao1, Zfp524, Grpr, Zfp410, Fli1, Nvl, Bmp4, Dab2ip, Polr2k, Zmynd15, Gipc1, B4galt6, Otud6a, Cpa5, Hipk4, Nrtn, Mapk7, OR2T8, Sh3kbp1, Myog, Siglecg,
Selplg, Tfec, Pon3, B3gnt2, Islr2, Galnt2, Egr4, Negr1, Gbp5, Pde7b, Commd10, Gng2, Usp10, Padi3, Snx18, Trps1, Lgals12, Dut, Lars2, MORC2, C12ORF71, Myo9b, Blm, Gmeb1, Mtx2,
Rarb, Ankra2, Lrriq1, Atoh8, Nfya, Aga, Abcg8, Aipl1, Slc9a4, Prkcq, Nagk, Ppp1r15b, Phf21b, Mical1, Frzb, Cd19, Ager, Rars2, Ube2q1, Zfp697, Gtf2h4, C12ORF66, Kcnk2, Pde4b, Dlgap3,
Pkdrej, Fjx1, Lrfn2, Glis1, Ppfibp1, Otud7b, Efna1, Lpcat3, Fat1, Ccn3, Nlrp4e, Dock3, Prss12, P2ry14, Ocrl, Btla, Pcdha9, Usp16, INS, Rabif, Ercc4, Rsrc1, Zfp830, Scn11a, Erp27,
Gnb4, C10ORF90, Prss16, Abhd16a, Tyw2, Dhrs3, Bbip1, Cox17, Chrnd, C4ORF26, Mrpl44, Rab43, Tmem247, Pdgfa, Cmpk1, Slc35a4, Pcdhb14, Lins1, Pibf1, Npbwr1, Ptprg, Hace1, Gimap8, Cntn5, Prkci,
Sox18, Tafa2, Nudt14, ZNF469, Ccne1, Ffar2, Hspa1l, Rnf138, Dus4l, Brpf3, Zbtb34, Ptx3, Adora2b, Synpo2l, Txndc15, Ppp6c, Tyrobp, Efl1, Cebpa, Nab1, Ccdc39, Zc3h12a, Aco1, Kctd10, Cyp1a1,
Epha7, Cpb2, Nanos2, Samd4b, Mindy4, Prpf39, Septin5, Tctn2, Brd7, Speg, Pax4, Foxn4, Kctd14, Pcdhb4, Pkn1, Tas2r142-ps5, Adcy6, Thra, Prr15l, Bmp1, Oprk1, Filip1, C5ORF52, Astl, Tmem120b,
Ankrd13c, C19ORF67, St14, Lime1, Nr0b1, Tmod4, Fam3c, Egfl8, Tssk2, Ccdc54, Lsm14b, Cask, E2f3, Gask1a, Fam120c, Hmbs, Hic1, Slc9a9, Casp3, Rufy4, Med10, Nmt2, C1ORF174, Endou, Klk5,
Zbtb10

Down-regulated or lower (300):
Aatk Abat Acadl Acbd3 Ache Adam28 Adam30 Adgre5 Adgrv1 Adipor2 Agbl1 Agtrap Ahcyl2 Akap12 Aldh1l1 Aldoc Amigo2 Amy2b Ankrd24 Ankrd34b Ankrd55 Anxa1 Anxa5 Arhgap12 Arhgef10
Arhgef40 Aspa Atp13a4 Atp1a2 Atp7b Avil Avp B3galt5 Bcam Bcan Bend6 C14ORF93 C16ORF13 C16ORF62 C1ql2 C21ORF62 Ca2 Cachd1 Calb2 Capn2 Caprin2 Cbln4 Ccdc146 Ccdc38 Ccdc61
Ccnd3 Cd151 Cd63 Cd82 Cd83 Cdhr4 Cdnf Cfh Cgn Cldnd2 Clic3 Cmtm5 Cmtm8 Col15a1 Cp Cpt1a Cpxm1 Crebl2 Cryab Cryba4 Crygn Csf1 Csrp2 Ctif Cxcl5
Cyp27a1 Dcn Ddc Ddx55 Dennd1b Dennd4b Dlec1 Dpysl3 Dsg3 Ece2 Edil3 Efemp2 Elovl5 Emb Enpp4 Esyt1 Ezr Fads6 FAM127A Fam149a Fancm Fbxl13 Fchsd2 Fgfr1 Fnta
Fuz Gatm Gbx2 Get1 Gfral Gjb6 Gjd4 Glp1r Glra1 Glrx5 Glul Gpc4 Gpr101 Grb10 Grid2ip Gsn Gys2 Hadhb Hcn4 Hdhd2 Higd1a Hjurp Hopx Hormad1 Htr2b
Hvcn1 Igf2 Igsf5 Il17rb Il6st Ildr1 Iqsec1 Irag1 Isca2 Isl1 Itga3 Itga8 Itih3 Kat2b Kcng2 Kcng4 Kcnh8 Kcnj10 Kcnj13 Kcnj16 Kcnj8 Kctd5 Kctd8 Klhl1 Klk6
Kndc1 Krt14 Laptm4a Ldlr Lgals3bp Lrig1 Lrrc3c Lsamp Ltbp3 Maged2 Magee2 Maoa Map4k2 Ebf3 Mc3r Micall2 Mier1 Minar1 Mki67 Mobp Mrps11 Mrps15 Msto1 Mag Mthfd1
Mtm1 Mxra8 Nbas Ndrg1 Ndufa3 Nenf Nkain3 Nkain4 Nol7 Nova1 Nrbp1 Ntn4 Odf4 Optn Or4c3 Or51a7 Or51e1 Or51s1 Or52b4 Osbpl7 Osbpl9 P2rx5 P2rx6 P2ry1 Pacs2
Pank2 Panx2 Pappa2 Pcolce Pgm3 Phf20 Phldb2 Pigt Pik3ca Pilra Pla2g7 Pld5 Plekha8 Plekhg2 Plekhh1 Plg Plod1 Podxl2 Prdx1 Prkaa1 Prkra Prpsap2 Prr5l Ptgds Pmp22
Rab20 Rab9b Rarres2 Rasgrp3 Rassf8 Rbl2 Rc3h1 Ret Rassf4 Rit2 Rnf13 Rnf152 S100a16 Scn7a Selenop Sema4g SERPINB1 Serpind1 Serpinf1 Sh3bgrl2 Shd Slc11a2 Slc25a15 Slc25a34 Slc2a4
Slc4a9 Smarcd2 Sntb1 Snx22 Sorbs3 Spag4 Sparc Spast Spo11 Srebf1 Stard9 Steap2 Suv39h2 Taf9b Taok2 Tead1 Tektl1 Tie1 Tmem106c Tmem126b Tmem145 Tmem239 Tmem41a Tnrc6a Tpcn2
Tpra1 Trmu Trpm6 Tsc22d3 Tspan12 Tspan8 Ttk Ttc4 Ttyh2 Tubb1 Txnrd1 Uck1 Usp25 Usp40 Usp54 Vamp1 Vat1l Vim Vwce Wnt2b Zbtb49 Zfp423 ZNF205 ZNF566 ZNF726
